Set: PRKCA
Organism: Homo sapiens
Source: Harmonizome dataset KEA Substrates of Kinases
Set type: kinase
Association: substrate-kinase associations from low-throughput or high-throughput phosphoproteomics data
Measurement: association by data aggregation
protein kinase C, alpha. Protein kinase C (PKC) is a family of serine- and threonine-specific protein kinases that can be activated by calcium and the second messenger diacylglycerol. PKC family members phosphorylate a wide variety of protein targets and are known to be involved in diverse cellular signaling pathways. PKC family members also serve as major receptors for phorbol esters, a class of tumor promoters. Each member of the PKC family has a specific expression profile and is believed to play a distinct role in cells. The protein encoded by this gene is one of the PKC family members. This kinase has been reported to play roles in many different cellular processes, such as cell adhesion, cell transformation, cell cycle checkpoint, and cell volume control. Knockout studies in mice suggest that this kinase may be a fundamental regulator of cardiac contractility and Ca(2+) handling in myocytes. [provided by RefSeq, Jul 2008] (NCBI Entrez Gene Database, 5578)
Link: http://www.ncbi.nlm.nih.gov/gene/5578

Genes (465):
ERBIN STXBP1 CORO1B PRKD1 BDKRB2 NOS3 CFLAR FOXO1 CAMK2A FSCN1 OPRD1 PFKFB2 SERBP1 SMARCA5 F11R ATP5F1C VCL HLA-A GRK7 IL1R1 AHR CRYBB2 PFKFB3 HNRNPH1 ANLN
RPS6KA1 MC4R LMNA BCL2 HSPB8 PTPN1 CLASRP GIT2 BTK NCF1 KAT6B SHC1 ICAM3 JPH2 ATP2B1 STOM GLRA1 STK3 CFL1 CAPN1 FAM8A1 MYL9 LCK DAG1 PHF3
ADRA2A BIRC5 FOXO4 VIM PAG1 KCNAB2 MBD4 ADD2 TAGLN GMFB PAM BEST1 TSC2 MYO1E TEAD1 KIF3A TRPM4 GSTA4 SIK1 HSP90AA1 ACO1 NMNAT1 LENG8 GRIA4 GRIK2
TP73 CFTR PPP1R14A VTN KCNH2 MARCKS H2BC3 DGUOK RBL2 TXN TNNT2 ATF2 UBA1 PRKCE CRYBA4 IQGAP1 DLX3 ADAP1 YWHAB HAND1 PEA15 CREBBP FBXW7 GPM6A NR1H4
SMAD3 THOC5 TRPC3 RRAD PSEN1 TOP1 CHEK2 ADD1 DAPK1 DTNB TRPV6 PKD2 PITPNA KRT8 PALM GABRB3 STAR ABL1 PTPN6 RUFY1 C5AR1 ADCY2 CTPS1 MARK2 SRSF7
PKD1 CDKN2A CTNND1 ZMYND8 RPL10 PITPNC1 PLCB3 RAF1 DBF4 SH3BP2 FOS RBL1 PITPNB DDI2 COIL ABCB1 CD163 KCNE1 ITPKA SLC2A2 MAP4K1 TF MYOG RASGRP3 DBN1
SIT1 GNA15 GRID2 CD4 SLC4A4 TRPV4 PTGIR RHO BAD CD44 CYP1A1 CLDN4 GABRA1 DCP1A PDE3A VDR SMC1A ARHGAP1 E2F1 MYBBP1A PIP5K1B CLIP1 ANXA2 PA2G4 EIF4E
HSPB1 STK11 POU2AF1 MAPK9 TACSTD2 SLC39A8 KCNMA1 GNG12 KIT IKBKB APLP1 CD5 SRF APLP2 SLC6A4 HOXB7 CCNK AQP1 GRIA1 SLC6A9 PRKD2 EZR KCNJ13 TBXA2R GPSM2
NOXA1 PPP2R5A CALY KCNC4 KCNA5 FLNA SPAG1 ITGB4 RPS6 GRM7 ENTPD5 PFKL CASKIN1 ENAH PASK BCL7C ILK PPP1R1A TRPV1 ABLIM1 CAMK2G TFRC PRKCB GRIN2B NOTCH2
GUCY2C L1CAM OPRM1 ITGB2 SYP PPP6R3 S1PR1 NOX5 ATP2B2 RAB4A DSP DNM2 FLNC CD34 CDKN1B POLB TUBA1C CACNA1B PTPN11 GSTP1 SEPTIN3 PEBP1 TNNI2 NOS1 TP53
MYOD1 EIF4B NUMB AURKA RGS2 SSTR3 CHRND ADRA1B MMP2 ADRB2 NUCLEOLIN ARHGDIB BCR BNC1 PRKG1 RALBP1 RET ITGB3 ADD3 SPN PRKCD EP300 NHERF1 PRKCZ NCF4
CHAT SRCIN1 NF1 BATF PLAU TCEAL1 EIF2S2 HRH1 INSR GFPT1 NR2F6 SRSF5 NRGN EGLN2 REV3L SLC18A2 ERBB2 FXYD1 DMBT1 SDC2 NFATC2 H2AX NFASC AANAT PPP1CA
CYBA H1-1 KCNJ11 GRM1 PLCB1 GFAP RALB NCOR1 NDUFS4 ELAVL1 EIF6 AR GJA1 RPA2 EIF2S3 MAP2 GRK2 MKNK1 PRKD3 NR1I3 HABP4 GNAZ EWSR1 ACACA HOXA9
ANXA1 AGAP2 MYH9 GABRG2 ITGB1 SNAP25 NFATC1 PLXNA2 TP53BP1 CREM ADAM17 PLD1 NR2C1 DGKD KCNJ1 EEF2 CYTH1 ARHGEF17 AFAP1 GAP43 TTN KRT20 GRIA2 TMPO IL2RA
DLG4 EDF1 SDC4 VASP HES1 SGK1 OCLN SFSWAP MKLN1 TRPV5 PRPF40A EGFR PLEK PTPRB MYO5A IRS1 PLAA PTPN12 NFE2L2 DAB2 GRIN2A GABRB1 KCNJ4 RGS19 MEF2C
MAPT AQP4 PTPRA ASIC3 CD3G SYK TNNI3 MAP3K3 GJB1 AKT1 ARHGDIA RORA NPHS1 DLGAP5 CACNA1C KIR3DL1 RPS6KB2 PRP4K DGKZ SRC CBL RDX DDX5 GSK3B F3
ATP1A1 GRIK1 RGS7 NKX3-1 PLD2 SPP1 ICAM5 STARD3NL GRM5 NPM1 AICDA ARHGAP35 CYP3A4 KCNE3 RANBP2 GRIN1 MET XRCC5 CGN PRKAA2 FGF2 KRT18 SCN2A PDLIM2 CYTH2
HUWE1 EBAG9 LRP1 KIF2C KCNQ2 PATJ FRAT1 MBP HMGN1 HDAC7 LMO7 TOP2A BRCA1 PPARA PPP1R12A CDKN1A DNM1 TBC1D5 SEMA5A TNNT3 BCL2L11 HMGN2 TPX2 FBP1 RBM15
CD226 ESR1 CLDN7 PPP1R14B GABRR1 PDHA1 SNAP23 CASR GSK3A PRKCA CDC25B YTHDC1 PLCG1 YWHAH PPP1R14D
